GO term: protein deneddylation
Species: Xenopus laevis
Database: Gene Ontology annotations
Description: The removal of a ubiquitin-like protein of the NEDD8 type from a protein.
Identifier: GO:0000338
Parent terms: is a protein modification by small protein removal
Aspect: biological process
Evidence codes: IEA electronic annotation

Genes annotated directly (3):
- cops6.S (COP9 signalosome subunit 6 S homeolog): acts upstream of or within, IEA
- cops8.L (COP9 signalosome subunit 8 L homeolog): acts upstream of or within, IEA
- cops8.S (COP9 signalosome subunit 8 S homeolog): acts upstream of or within, IEA
